microRNA set: GATA3
Species: Homo sapiens
Database: miEAA, miRTarBase mature

microRNAs (7):
- hsa-miR-10b-5p
- hsa-miR-24-3p
- hsa-miR-27a-3p
- hsa-miR-29b-3p
- hsa-miR-1-3p
- hsa-miR-92a-3p
- hsa-miR-132-3p
